Set: PMC7352956 F3
Species: Homo sapiens
Database: Enrichr library PFOCR Pathways 2023
Study: PMC7352956
Set type: genes read from a pathway figure of a published paper
Resource: https://pfocr.wikipathways.org/

Genes (11):
- LATS2 (large tumor suppressor kinase 2)
- MAK (male germ cell associated kinase)
- LATS1 (large tumor suppressor kinase 1)
- EGF (epidermal growth factor)
- NF2 (NF2, moesin-ezrin-radixin like (MERLIN) tumor suppressor)
- CCN2 (cellular communication network factor 2)
- SMO (smoothened, frizzled class receptor)
- EGFR (epidermal growth factor receptor)
- CCN1 (cellular communication network factor 1)
- PTCH1 (patched 1)
- MST1 (macrophage stimulating 1)
